Organism: Rattus norvegicus
Source: Gene Ontology annotations
Aspect: biological process
Evidence codes: IDA direct assay

Genes annotated directly (1):
- Gch1 (GTP cyclohydrolase 1): involved in, IDA PMID:2557335; IDA PMID:8486153; IDA PMID:8702680

GO term: dihydrobiopterin metabolic process
The chemical reactions and pathways involving a dihydrobiopterin, a reduced pteridine derivative related to folic acid; it acts as an electron carrier in tyrosine biosynthesis and its quinoid form is produced by oxidation of tetrahydrobiopterin in several biological hydroxylation reactions.
Identifier: GO:0051066
Synonyms: dihydropterin metabolic process; dihydropterin metabolism
Parent terms: is a pteridine-containing compound metabolic process
